HOXB3 (homeobox B3)
Homo sapiens, ChEA3 tissue library, endocrine glands

Content: genes co-expressed with the factor in samples of this tissue

Co-expressed genes (300):
NPPA, ARHGEF25, CPLX3, RIOX1, RP11-1223D19.1, TBC1D26, LMAN1L, AP000347.4, PPIEL, CSPG4P10, AC108938.5, RP4-777O23.3, PDZK1P1, OPLAH, PDPK2P, RP11-553K23.2, LINC03124, RP1-152L7.5, KRT13, MBL1P, GRIP2, RP11-574E24.3, AKTIP, NEURL4, ZBTB45P1,
DNAJB8, RPL23AP87, RP11-453E17.3, XXBAC-BPG181B23.6, FTCDNL1, SVIL2P, KIF28P, VXN, TUBA3C, H3-4, ANG, RNASE2, REP15, TSSK1B, CD99P1, R3HDM2, CDK3, HCG27, MYLK4, SAPCD1, RP11-206L10.8, DPYS, DES, HSFY2, SMURF2P1,
RP11-274B21.2, RP11-55J15.2, ACOT6, AC010980.2, GREP1, PFN1P4, SAA1, PTCHD3P1, MCHR2, RP11-1223D19.2, HCAR3, CAPN3, ENPP7P4, STRIP1, RP11-104H15.12, RP11-50E11.2, KLRA1P, RP11-73B2.6, FAM236A, RP11-407P15.1, CH17-472G23.1, CTD-2547E10.6, RP11-159D12.5, LILRA3, CALML3,
IDI2, UGT2B17, BP-2189O9.2, VPS11, RP5-937E21.8, DDN, CDIPTOSP, RP11-23J9.6, TP53TG3, PPP1R2B, ANOS2P, MMP12, CXorf51B, RP11-402G3.5, ADAM7, CLDN34, ADAD2, RP11-322N21.2, MYH1, DEFB109D, CFAP99, RP11-403I13.9, RP11-794P6.2, PFN1P6, IFITM4P,
SMIM2, C16orf82, NBPF5P, ACKR5, MICE, SLC25A24P1, AC213203.1, RP11-303G3.6, RP11-204M4.2, PPP1R9B, RP11-84A14.6, CDR1, RP3-465N24.5, HCAR2, BMS1P21, SAA2-SAA4, RPSAP41, RP11-369J21.13, RP1-172N19.1, PRB3, XX-FW81066F1.2, RNY4P13, ANTXRL, RP11-885B4.2, LDC1P,
GS1-259H13.13, RPS21P4, MIPEPP3, ANKRD62P1, AGAP10P, DEFB109B, BP-2171C21.2, CCDC179, CTD-2666L21.1, LIAT1, RP5-905H7.10, AC096579.13, ZNF705A, OOSP1, RP11-402G3.3, ENPP7P3, RP11-451G4.2, RFPL3S, PPP1R2P1, AC027682.1, RPS3AP34, LA16C-306E5.2, MRPL35P3, TRBV27, PPP1R2,
AC010547.9, RP11-343C2.7, RP11-249L12.1, RPL23AP1, RP11-213G2.1, RP11-262H14.11, KIAA0040, ANTXRLP1, DEFB109A, RP11-382B18.5, BMS1P4, ACTN3, RP11-403I13.4, IFNG, RP11-495P10.10, CTD-2285G11.1, RNASE11, RP11-322E11.6, CTD-2313N18.7, BMS1P3, SYNM, PGBD4P3, OR2C3, POLDIP2, ALX3,
SCAMP1, CATSPERZ, CYP4F25P, AC018804.6, KIZ, ULK4P2, TUBA3D, ADAM5, RP11-903H12.5, PARP4P3, XXBAC-BPG32J3.20, TRGV3, RP11-141C7.5, RP11-368M16.7, RP11-96L14.8, ZCCHC18, OR10R2, CALM1, FAM90A2P, RP11-307N16.6, FGF11, TRGV2, PGAM2, RP11-27I1.4, ZNF705EP,
RP11-77K12.5, RP11-266K4.1, PPP1R2P2, KRTAP5-2, PCBP2, RP11-141C7.2, SDHAP1, RP11-23J9.7, HMGB1P35, AGAP4, OFD1P6Y, IGHE, TEX21P, OR6E1P, CLEC12B, TDH, CASP8AP2, PLGLB2, ENPP7P1, GUCY2C, TMEM191A, ULK4P1, AC098826.5, AC005779.2, RNASE4,
CXorf49, CXorf49B, DCAF8L2, MRPS31P4, NKX6-2, ZNF512, RASA4B, PDXDC2P, AC092835.2, AC004381.8, RRN3P2, OR10R3P, TEX12, AL450992.6, MUSTN1, RP11-119D9.4, RP11-419C5.2, RP11-551L14.8, PFN1P3, RP11-123K3.4, SELENON, TRPC5OS, NDRG2, NUP210P3, COCH,
NBPF4, CCPG1, ZBTB32, SPEM1, LY6L, ULK4P3, RP11-113D6.10, OR14A2, RP11-506K19.1, PRSS51, TRIM54, AC009120.3, AC007875.2, RP11-508N22.9, RP11-146B14.1, ZNF518A, IL21, KCNJ10, SPINK7, PRR13P1, BMS1P7, AC068279.3, RP11-645C24.4, RPSAP65, SULT1A3,
BOD1L2, ATXN3L, MRPL35, ZNF761, PRM2, RBMY1A1, CST13P, ALG1L2, MTLN, RP11-702H23.2, FXYD6-FXYD2, RPS4XP16, TMEM202, STAC3, GLUD1P2, AC090958.5, AGAP5, RP11-15B24.3, RP11-236F9.2, ZNF205, RP11-131M6.1, RP11-746M1.2, LBX1, MT1X, KRT5
